Organism: Homo sapiens
Source: Harmonizome dataset Sanger Dependency Map Cancer Cell Line Proteomics
Set type: cell line
Association: gene-cell line associations by differential expression of genes across cell lines
Measurement: protein expression by mass spectrometry

Higher abundance (97):
- SPTBN2 (spectrin beta, non-erythrocytic 2)
- ABHD10 (abhydrolase domain containing 10, depalmitoylase)
- AASTH16
- SEC23B (SEC23 homolog B, COPII component)
- MGAT4B (alpha-1,3-mannosyl-glycoprotein 4-beta-N-acetylglucosaminyltransferase B)
- SPEN (spen family transcriptional repressor)
- RALB (RAS like proto-oncogene B)
- HSD17B12 (hydroxysteroid 17-beta dehydrogenase 12)
- ARFIP2 (ARF interacting protein 2)
- PSAT1 (phosphoserine aminotransferase 1)
- ARL2 (ARF like GTPase 2)
- GFER (growth factor, augmenter of liver regeneration)
- HADHB (hydroxyacyl-CoA dehydrogenase trifunctional multienzyme complex subunit beta)
- SUCLG1 (succinate-CoA ligase GDP/ADP-forming subunit alpha)
- PHB1 (prohibitin 1)
- ACOT13 (acyl-CoA thioesterase 13)
- COL14A1 (collagen type XIV alpha 1 chain)
- MDK (midkine)
- ANLN (anillin, actin binding protein)
- TMEM41B (transmembrane protein 41B)
- PDHX (pyruvate dehydrogenase complex component X)
- CYB5B (cytochrome b5 type B)
- RTN3 (reticulon 3)
- HADHA (hydroxyacyl-CoA dehydrogenase trifunctional multienzyme complex subunit alpha)
- BCKDHB (branched chain keto acid dehydrogenase E1 subunit beta)
- BAZ1A (bromodomain adjacent to zinc finger domain 1A)
- RAB10 (RAB10, member RAS oncogene family)
- HIBADH (3-hydroxyisobutyrate dehydrogenase)
- ECI1 (enoyl-CoA delta isomerase 1)
- LIPA (lipase A, lysosomal acid type)
- NCEH1 (neutral cholesterol ester hydrolase 1)
- PPA2 (inorganic pyrophosphatase 2)
- DACH1 (dachshund family transcription factor 1)
- UACA (uveal autoantigen with coiled-coil domains and ankyrin repeats)
- DPAGT1 (dolichyl-phosphate N-acetylglucosaminephosphotransferase 1)
- BAG3 (BAG cochaperone 3)
- PALLD (palladin, cytoskeletal associated protein)
- P4HA2 (prolyl 4-hydroxylase subunit alpha 2)
- SLIT1 (slit guidance ligand 1)
- ATRN (attractin)
- POLA1 (DNA polymerase alpha 1, catalytic subunit)
- DHODH (dihydroorotate dehydrogenase (quinone))
- RABGAP1L (RAB GTPase activating protein 1 like)
- B3GAT3 (beta-1,3-glucuronyltransferase 3)
- NUB1 (negative regulator of ubiquitin like proteins 1)
- NYX (nyctalopin)
- SLC6A16 (solute carrier family 6 member 16)
- MCM3AP (minichromosome maintenance complex component 3 associated protein)
- SMAD4 (SMAD family member 4)
- GEMIN4 (gem nuclear organelle associated protein 4)
- CEBPB (CCAAT enhancer binding protein beta)
- LOC105373020 (uncharacterized LOC105373020)
- NVL (nuclear VCP like)
- MECR (mitochondrial trans-2-enoyl-CoA reductase)
- COG8 (component of oligomeric golgi complex 8)
- HTATIP2 (HIV-1 Tat interactive protein 2)
- TM7SF3 (transmembrane 7 superfamily member 3)
- CUL1 (cullin 1)
- ANXA4 (annexin A4)
- SMC4 (structural maintenance of chromosomes 4)
- DENND2A (DENN domain containing 2A)
- TK2 (thymidine kinase 2)
- STX4 (syntaxin 4)
- VPS37B (VPS37B subunit of ESCRT-I)
- FTL (ferritin light chain)
- ACAT1 (acetyl-CoA acetyltransferase 1)
- LRRC7 (leucine rich repeat containing 7)
- PAM16 (presequence translocase associated motor 16)
- LOC105369341 (uncharacterized LOC105369341)
- ALAS1 (5'-aminolevulinate synthase 1)
- PRDX3 (peroxiredoxin 3)
- SNRNP27 (small nuclear ribonucleoprotein U4/U6.U5 subunit 27)
- PLAU (plasminogen activator, urokinase)
- GGACT (gamma-glutamylamine cyclotransferase)
- RNF213 (ring finger protein 213)
- INPPL1 (inositol polyphosphate phosphatase like 1)
- TMEM106B (transmembrane protein 106B)
- PHB2 (prohibitin 2)
- DNAJB4 (DnaJ heat shock protein family (Hsp40) member B4)
- PDCD2 (programmed cell death 2)
- HMGCL (3-hydroxy-3-methylglutaryl-CoA lyase)
- HKDC1 (hexokinase domain containing 1)
- TUFM (Tu translation elongation factor, mitochondrial)
- SRPK2 (SRSF protein kinase 2)
- PLIN2 (perilipin 2)
- ZNF148 (zinc finger protein 148)
- MTR (5-methyltetrahydrofolate-homocysteine methyltransferase)
- CCDC170 (coiled-coil domain containing 170)
- SLC27A3 (solute carrier family 27 member 3)
- CPT2 (carnitine palmitoyltransferase 2)
- MED10 (mediator complex subunit 10)
- GRIPAP1 (GRIP1 associated protein 1)
- KLC2 (kinesin light chain 2)
- RAB35 (RAB35, member RAS oncogene family)
- CLYBL (citramalyl-CoA lyase)
- TIMP2 (TIMP metallopeptidase inhibitor 2)
- PCYT1A (phosphate cytidylyltransferase 1A, choline)

Lower abundance (99):
MTFR1L, ACADL, STAG1, GPR179, CUL3, LMBRD2, COPS2, MAX, LSM1, RAB7B, PTPN23, EIF4G2, MASTL, WDR77, PWP1, UPF1, CIAO1, SDHB, YY1, UMPS, YTHDF2, GIT1, GATB, CHAMP1, ZC3H6,
WDR44, R3HCC1, SSRP1, XTBD1, TUBB2B, DDX5, KPNA6, USP8, PSME4, AP3D1, G3BP1, CSNK2B, BAZ1B, TBL1XR1, MCM6, PPP1R10, GRWD1, GATC, ZFC3H1, CLNS1A, TOP2A, ABCF1, CAPRIN1, KDM1A, CHRAC1,
DHX16, CD99, STARD9, EXOC4, CDKN2AIP, MCM3, ARMCX4, PIH1D1, SMARCB1, UTP6, ERAL1, GRSF1, MCM2, SKP1, CCDC43, CD74, LIG4, MIR3910-2, MCM7, SDHA, RACGAP1, SYAP1, LIG3, RBBP4, PSMF1,
IFT88, CHD4, LDHB, EIF3C, PSMG4, UBE2D3, MED14, GSPT2, TIMM23, MCM4, POU2F1, CPSF3, PCNA, PRRC1, CHD3, CRYZL1, CNBP, TAGLN2, PIP4K2C, GTF2I, PDCL3, UBTF, ARID2, CLIP2

Set: KP-3
cell line derived from Pancreatic Carcinoma Metastasis (Cell Model Passports, SIDM00571)
Link: https://cellmodelpassports.sanger.ac.uk/passports/SIDM00571
